Disease: gnathodiaphyseal dysplasia
Species: Homo sapiens
Database: GenCC gene-disease validity submissions
Identifier: MONDO:0008151

Genes (1):
- ANO5 (anoctamin 5): definitive (autosomal dominant, ClinGen) PMID:15124103 PMID:23047743; strong (autosomal dominant, Labcorp Genetics (formerly Invitae)) PMID:15124103 PMID:23047743; supportive (autosomal dominant, Orphanet) PMID:23047743; moderate (autosomal dominant, G2P); 1 more
